Organism: Dictyostelium discoideum
Source: Gene Ontology annotations
Aspect: biological process
Further genes annotated only to more specific terms: 1090
Evidence codes: IDA direct assay; IEA electronic annotation; IMP mutant phenotype

Genes annotated directly (5):
- pldB (phospholipase D1): involved in, IDA (has input UniProtKB:P13773) PMID:15821129
- corA (WD-40 repeat-containing protein): acts upstream of or within, IMP (has input acaA; has input UniProtKB:P13773) PMID:24403600
- allC (allantoate amidinohydrolase): acts upstream of or within, IMP (has input fttB; has input cadA; has input mhcA; has input DDB_G0286613) PMID:24938606
- phg1a (TM9 protein A): acts upstream of or within, IMP (has input sibA) PMID:22219373
- forC (actin binding protein): involved in, IDA (has input csaA) PMID:23906540

Genes annotated directly: involved in, IEA (5):
rpb2 DDB_G0268186 DDB_G0291328 gtf2b DDB_G0276121

GO term: gene expression
The process in which a gene's sequence is converted into a mature gene product (protein or RNA). This includes the production of an RNA transcript and its processing, as well as translation and maturation for protein-coding genes.
Identifier: GO:0010467
Parent terms: is a macromolecule biosynthetic process
Child terms with annotated genes: RNA-templated transcription (3); DNA-templated transcription (156); RNA processing (495); mRNA export from nucleus (34); protein maturation (189); mitochondrial gene expression (47); protein biosynthetic process (258)
